Organism: Homo sapiens
Source: ChEA3 tissue library, innate immunity
Content: genes co-expressed with the factor in samples of this tissue

Co-expressed genes (300):
PEX5, KLHL13, NIPA1, ZDHHC17, ZBTB5, AIDA, TCF4, KAT2B, ATP8A1, SMARCA5, NEDD1, CUL4B, RNF11, RGS7, EPHB1, GABBR1, USP42, CHML, AMIGO2, KCNK10, ZXDB, MAP4K5, TIPRL, BAALC, ZBTB18,
EIF4ENIF1, CSRP2, ZBTB10, PTPRS, MIA3, TXNDC16, DCK, MTMR9, IFT52, ABHD17C, AJAP1, DDIT4, STRBP, VEZF1, CUX2, FZD6, AFF3, SEMA3A, MVB12B, FMR1, BASP1, NFYB, SMOC1, SDK2, KRAS,
NEDD4L, HNRNPA0, SETBP1, RAB12, PRKAR1B, PLSCR4, MMRN1, TMEM8B, HSPA13, PRKCI, TENT4A, GPBP1, MAGEH1, KLF12, TIA1, PPP3CB, RNF144A, MAP4K4, MOB1B, LDLRAD4, RSBN1, FXYD6, MTURN, PTP4A1, KHDRBS3,
PRKCE, ARHGAP21, DMTF1, YPEL1, FAM76B, CDKN1B, PHF2, DAAM1, PAIP2B, GAB1, MAP1A, BMPR2, TCF7L1, DIPK2A, CDC42EP4, KCTD3, ATXN7L3B, B4GALT4, PTPRA, ARMCX1, TMEM170A, GAREM1, KIF26B, FBXO11, RAD21,
EHBP1, FRS2, RIMKLB, NRXN2, POU4F1, ANKIB1, TSC22D2, CADM4, MDGA1, GNG2, ZKSCAN2, UBE2H, GPR161, DNAJC6, GRIP1, WASF1, DACT1, KCNK1, CCP110, OR13E1P, CASK, UNC5C, NADK2, HDIP1, FNDC4,
SEZ6L, ATRNL1, SESTD1, TMEM263, STK39, CLASP2, DACH1, TAFA2, GPRIN1, RALGPS1, OLFM2, CPEB3, LHFPL6, TUB, PKIA, TMEM35A, APCDD1, SKOR1, REEP1, NRXN1, CDK5R1, KIFAP3, SLC17A6, ASPHD2, RALYL,
MAGI3, NEGR1, DROSHA, GNG4, PBX3, ELFN2, GAD1, KDM1A, POU2F1, CAMTA1, GALNT8, NREP, TOP2B, MN1, NFIA, LANCL1, CHL1, MAP9, RAB3C, LRIG1, EBF3, SYT4, PLPPR1, BOC, VAV2,
CTNNA2, SCHIP1, NSG2, TUBB2B, NUDT11, SOX4, STMN2, NPAS3, ZNF326, IRX2, GPM6B, DLG2, AUTS2, CACNB1, SOBP, ADCYAP1R1, GRIN1, SAMD4A, PHYHIPL, ADGRB3, PTK7, SUCO, NUMA1, LRFN5, ELAVL4,
SLC6A1, CTNND2, TMTC4, PAK3, CHRDL1, SIX2, CBLN1, CALM1, LRRN2, KDM4B, NTM, CCDC112, ATP1A2, EPHA7, CACNA2D1, SRGAP3, PLCB1, DCLK2, NAPB, SYT13, NPR2, CASD1, FAXC, RCOR2, DPYSL3,
HECW2, SYN1, ZNF337, CCDC184, NAP1L5, CAMKV, EBF2, RBFOX1, ADAM22, OGA, TUBB4A, SEC61A2, TMEM196, RGS8, TCAF1, DCX, KIF21A, PAK5, NEUROD6, GNAO1, WASL, GRIA4, SLAIN1, RP11-437B10.1, ELAPOR2,
RAB28, KHDRBS1, ZNF608, LDOC1, SPHKAP, JAM2, ATP1A3, C11orf87, STK32B, GRIA2, SPARCL1, RAB9B, NAP1L3, ZIC1, PPFIA2, NKAIN2, NOVA1, FEZ1, SNAP91, SERTAD4, REV3L, FHOD3, GDPD2, BCL9, CHD5,
NHLH2, GPM6A, GRIA1, DENND5B, MAPK10, ROBO2, KIAA0408, MYCN, ABAT, KDM3A, FHL1, CACHD1, SST, CD24, NCAN, RFX4, NOL4, PRR36, UBE2E3, RUNX1T1, RERE, ZCCHC14, KCNQ3, PLCB4, WLS

Transcription factor: JAZF1 (JAZF zinc finger 1)
